chronic conjunctivitis
Xenopus laevis, Alliance of Genome Resources disease annotations

Long term inflammation of the conjunctiva, caused by a variety of agents.

Identifier: DOID:2475
Parent terms: is a conjunctivitis
Child terms with annotated genes: allergic conjunctivitis (10)
Evidence codes: IEA electronic annotation

Associated genes (1):
- fas.S (Fas cell surface death receptor S homeolog): marker via orthology, IEA based on FAS (Hsa)

Further genes annotated to more specific terms (10):
muc4.L, il10.L, muc2.L, tnc.L, tnc.S, il4r.S, il10.S, tlr9.L, il4r.L, muc4.S
